Organism: Mus musculus
Source: Mouse Genome Informatics, Mammalian Phenotype annotations of single-gene genotypes

Genes whose perturbation gives this phenotype (4):
- Fzd4 (frizzled class receptor 4): Fzd4<tm1Nat>/Fzd4<tm1Nat> PMID:11425903
- Lmna (lamin A): Lmna<tm11Lgf>/Lmna<+> PMID:25652409
- Sox2 (SRY (sex determining region Y)-box 2): Sox2<tm1Lpev>/Sox2<tm2Lpev> PMID:17522155; Sox2<tm2Lpev>/Sox2<tm3Lpev> PMID:17522155
- Trp63 (transformation related protein 63): Trp63<tm1Fmc>/Trp63<tm1Fmc> PMID:10227294; Trp63<tm1Fmc>/Trp63<tm1Fmc> PMID:15189821

Phenotype: abnormal esophageal squamous epithelium morphology
any structural anomaly of the scaly epithelial layer of the esophagus
Identifier: MP:0000469
Synonyms: abnormal oesophageal squamous epithelium morphology
Parent terms: is a abnormal esophageal epithelium morphology
